Organism: Homo sapiens
Source: DisGeNET, curated associations
Class: Pathologic Function

Associated genes (6):
- TNF (tumor necrosis factor): score 0.31; CTD; 1 papers
- AQP1 (aquaporin 1 (Colton blood group)): score 0.30; CTD; 1 papers
- C5AR1 (complement C5a receptor 1): score 0.30; CTD; 1 papers
- GC (GC vitamin D binding protein): score 0.30; CTD; 1 papers
- HLA-DRA (major histocompatibility complex, class II, DR alpha): score 0.30; CTD; 1 papers
- NOS2 (nitric oxide synthase 2): score 0.30; CTD; 1 papers

Disease: Septic Shock
UMLS: C0036983
